Organism: Rattus norvegicus
Source: SMPDB, Enrichment Map gene sets
Note: members projected from human orthologs

Genes (2):
Top2a, Cyp3a73

Pathway: Teniposide Action Pathway
Identifier: SMP0000443
